Cell type: Erythrocytes, Brain
Species: Mus musculus
Database: singleCellBase
Papers: Stalled developmental programs at the root of pediatric brain tumors
Tissue: Brain

Markers, PMID 31768071 (1):
Hba-a1
